# TMEM178B

Organism: Homo sapiens
Source: miEAA, miRTarBase mature

microRNAs (59):
hsa-miR-6837-5p, hsa-miR-524-5p, hsa-miR-3183, hsa-miR-4685-5p, hsa-miR-4691-5p, hsa-miR-7113-5p, hsa-miR-8087, hsa-miR-15a-3p, hsa-miR-4685-3p, hsa-miR-7111-3p, hsa-miR-8485, hsa-miR-6072, hsa-miR-606, hsa-miR-3189-3p, hsa-miR-22-3p, hsa-miR-656-3p, hsa-miR-432-3p, hsa-miR-5684, hsa-miR-5193, hsa-miR-520d-5p, hsa-miR-4287, hsa-miR-216a-5p, hsa-miR-660-3p, hsa-miR-3924, hsa-miR-6891-3p,
hsa-miR-362-3p, hsa-miR-6769b-3p, hsa-miR-3137, hsa-miR-212-5p, hsa-miR-216b-5p, hsa-miR-6749-3p, hsa-miR-1236-3p, hsa-miR-6867-3p, hsa-miR-574-3p, hsa-miR-4717-5p, hsa-miR-645, hsa-miR-298, hsa-miR-508-5p, hsa-miR-4723-3p, hsa-miR-3158-5p, hsa-miR-4268, hsa-miR-20b-3p, hsa-miR-6787-3p, hsa-miR-4432, hsa-miR-6083, hsa-miR-5011-5p, hsa-miR-499a-5p, hsa-miR-7113-3p, hsa-miR-4803, hsa-miR-6792-3p,
hsa-miR-3922-5p, hsa-miR-494-3p, hsa-miR-5704, hsa-miR-4469, hsa-miR-6515-3p, hsa-miR-541-3p, hsa-miR-190a-3p, hsa-miR-1277-5p, hsa-miR-329-3p
